D-ribose metabolic process
Candidozyma auris, Gene Ontology annotations

The chemical reactions and pathways involving D-ribose (ribo-pentose). As beta-D-ribofuranose, D-ribose forms the glycose group of all ribonucleosides, ribonucleotides and ribonucleic acids, and also of ribose phosphates, various glycosides, some coenzymes and some forms of vitamin B12.

Identifier: GO:0006014
Synonyms: D-ribose metabolism
Parent terms: is a pentose metabolic process
Aspect: biological process
Evidence codes: IEA electronic annotation

Genes annotated directly (2):
- CJI97_004079: acts upstream of or within, IEA
- B9J08_003943: acts upstream of or within, IEA
